SNU668
Homo sapiens, Harmonizome dataset CCLE Cell Line Gene Expression Profiles

cell line derived from stomach (Cancer Cell Line Encyclopedia)

Set type: cell line
Association: gene-cell line associations by differential expression of gene across cell lines
Measurement: gene expression by microarray

High expression (538):
CNNM1, SFXN4, ADARB1, ACBD4, GABBR2, ZGLP1, SLC25A3, TBL1X, EEIG2, TRABD2A, FLYWCH2, GLRX, RNF24, ADCY3, RBM3, ZNF580, CDC25B, LINC00313, CDYL2, PHLPP2, ABCG1, AP2A1, SLC4A11, FN3K, ANO8,
PON3, ATAD1, PKN1, SECTM1, SMOX, METTL15, BLOC1S3, ARAF, CCNY, BDNF-AS, PRR12, BRAT1, MED25, ARRB1, GDPD5, AXIN1, TYSND1, ADCY9, BSG, INHA, SVEP1, ETNPPL, BDNF, PRDX3, AVPR2,
GNE, TGFBR3, COQ9, FZD8, C1QTNF1, ZFP41, CGREF1, HCN2, EPAS1, PTOV1, CEBPD, ATP11C, HTR1D, BRSK1, ALDH3B1, NUCB1, UBA1, MBOAT7, JOSD2, OBSL1, AGFG2, PDE8B, SIGLEC8, INSYN1, CD68,
HIC1, ZFTRAF1, PRDX4, KIF18A, LIN7C, KCNJ2, SLF1, CCN5, BAIAP3, ARRDC3, COMMD9, JMJD8, TRARG1, GABARAPL3, PRR5L, CITED4, XRRA1, MTSS2, ACER3, COL4A4, NYAP2, ADGB, SPATA20, COASY, PIK3R2,
PKDCC, BRICD5, JUND, EPB41L4A, SYTL4, SSTR2, TMEM120A, OSGIN2, KCNJ2-AS1, SCAF1, ARHGAP23, TSC2, PHLDB3, PDE7B, TEX2, GLI3, NHERF2, CDC42EP4, CFH, SIK1, L1CAM, CENPT, HIPK3, FKBP8, PPP2R1A,
EXOSC6, TRAF6, COL3A1, SMOC1, LOC100507562, SIGIRR, KYNU, BTBD3, CCDC185, CPNE2, DCXR, KCNQ4, DMAC2, DHRS4-AS1, THEM6, MAFG-AS1, HERC3, NDNF, HSD3B7, LIFR, CD14, IRF3, CMC2, CYP4F12, CCDC57,
PKD1, CBX8, GLI4, C1QTNF6, FBXW4, LINC00311, PLSCR4, TLE6, CCDC124, RNF169, P4HA3, NR1H2, SLC7A2, EFR3B, RSPO3, PRM3, ANO7, CDK17, FSTL4, ZNF219, TMEM214, YIF1B, NRSN2, FAM204A, ABRAXAS2,
GSDMD, SEC23IP, EMC10, PLEC, ANKRD16, CT83, GLP2R, ARHGDIA, VMA21, NR1H3, CNOT3, ANTXR1, BPNT2, RERG, MMD, ARHGAP39, AFAP1, LINC02716, SEMA6D, LINC00163, INPP5J, PARP10, CPSF1, DOCK1, SLC52A2,
CYBRD1, KIFC2, VPS4A, MGC34800, FBXO3, GCOM1, MIR1915HG, SIRT1, AMDHD1, LINC00324, NOL4L, DPP7, LINC02078, WDR62, RFNG, ATP1B1, PLCD3, WIZ, LY6E, PPP1R3F, TAF1L, MED16, CEP152, PPP1R15B, DRD4,
BBIP1, GALK2, SGMS1, PPP1R16A, GATA5, NBR1, SSTR4, ASIC1, SETD1A, BASP1, OGFRL1, EVA1C, SLC39A8, C2CD4B, ASPSCR1, PRKAR1B, TCEAL1, CFHR2, CIMIP1, OSBP2, NDUFB11, SEMA6B, IL7R, EPN1, SLCO4A1,
CDH5, SSPOP, ACHE, GAREM2, FKRP, CTSZ, TBKBP1, NPHS1, PTCRA, PRSS21, PDHX, KDM5C, PCDHGB7, SMIM10, ABCA2, LOC440981, GPER1, GPR137, ATMIN, RGS11, COMTD1, GBF1, H1-8, SLPI, PTMS,
OGFR, CDC42BPB, PCYOX1, RSF1, MEIS3, ARL2BP, TNFSF15, ABHD14B, AAMDC, LOC284379, TRPV5, COPS2, TEPSIN, DYRK1B, RTN4RL2, SH3PXD2B, BORCS7, DTWD1, WIPF2, SNX8, URB1, ZNF574, PPME1, SMR3A, TMEM50B,
ARHGAP27P1, MAP1S, ELOB, DMWD, TBC1D25, CACUL1, GYS1, AVPI1, FAM177A1, TBX1, CNFN, P4HB, MMGT1, LPIN3, C1GALT1C1, RWDD1, PPP1R9B, ACADSB, TENT5A, NR2C1, RANBP10, TRIM47, GAL, COL12A1, CWF19L1,
INF2, PRICKLE3, SLC35C1, FJX1, XTBD1, AKT1S1, FGFBP3, MCRIP2, ZFHX3, HDLBP, RBPJL, MAMLD1, LOC100507221, BMP8B, TSKU, DDA1, SELENON, MAFK, SLC38A2, C1QC, SLC38A10, HPS6, SLC22A6, VSIR, PLCXD3,
TAS2R1, NSMCE4A, SGK1, FXYD5, NPAS2, MCMBP, GHITM, HTR3C, CCN3, SPTSSA, CYP11B2, GNPTG, ABHD12, PSME3IP1, RETREG3, CSF1, SLC6A1, TCIRG1, ERGIC3, R3HDM4, HSPB9, SPACA6, DACT2, GNB2, PDHA1,
COQ6, LOC338963, DNAAF5, VSIG10L, EMSY, PARD6A, NCOA7, SHROOM1, CD59, LINC01023, CDH23, PPP2R2B, PELI2, FLJ21369, LOC100506014, CENPB, MAP3K3, WDR87, HSF4, FBRS, SMYD5, PDK2, PPP6R3, CSHL1, NAGLU,
C16orf86, PDE3B, PDE4D, GGH, ELL, FBXO44, PPP5C, ARHGEF17, CD34, MADD, STRA13, NDUFS8, SLC39A6, HNRNPUL1, SPDYE1, TBC1D17, FUCA2, ATP6AP2, ADAMTSL4, ETHE1, PDE4A, ALG8, REEP5, PWWP2B, TBATA,
CA13, DHRS7, SCUBE1, RAB11FIP2, NDRG3, HK1, GHDC, CPN2, ASIC3, SMAD2, PAPSS2, PIP5K1C, PHKB, LINC00550, SMIM11, HSPA2, LMF1, EIF3B, EPHA10, DECR1, MAGT1, PIEZO1, RAB11B, LOC100506082, AP1M1,
IRAK1, KLRC3, DPY19L3, ATP6AP1, ZNF581, TMBIM4, SIX2, LOC100506470, C3orf36, MFF, PTPRJ, DHRS11, PRLR, CHUK, PAMR1, IL1R1, SOCS5, SLC44A1, STX4, IFITM2, LOC100506446, COL4A3, USP8, GPR26, SFXN3,
CCDC22, CPEB4, GREB1L, WDR45, CLSTN3, AGFG1, PIP4K2B, P2RX3, MYL11, CHRNE, ITSN1, RHBDL1, BST1, ZC3H18, SOCS6, IL36A, EGFL7, ZFX, PHF20L1, CREM, RBM42, FAM234A, INTS4, SLC28A1, ARHGDIG,
CLNS1A, CLPTM1, LOC400654, CALB2, EID1, KDELR1, TMTC1, MTG1, MS4A7, GIPC1, NADSYN1, PKMYT1, RARRES1, QPCTL, RHPN1, PC, ARHGAP33, GPIHBP1, RNF208, CYB5B, ZBTB20, MINK1, NAA60, BORCS6, SPCS2,
ZCCHC14, SLC25A1, NCKIPSD, TNFRSF11B, PRKAR1A, RAPGEF2, TUB, PTEN, ZNF366, RAPH1, TPGS1, LSM4, FABP2

Low expression (551):
RNF7 DNAJC3 SLC4A5 SCOC CSF2RB LSG1 GTF2H4 ASXL3 PALB2 CCNB3 HSD17B3 CILP B3GALT5-AS1 PRM1 GPATCH2 AGXT2 RFX6 SIRPD APOLD1 LOC284798 TEX38 CDKN1B CPNE5 ZNF184 METTL25
OR6A2 MAJIN COQ7 TRAF3IP2-AS1 FAM135A LINC00588 AARS2 RPL32P3 POP5 ZSCAN5A GANC HVCN1 SCLT1 LRRC39 ZNF189 INHBC TBCCD1 OR51B6 TMEM234 TEX36 MAN1A1 CROCCP2 ZFP30 RPS6KC1 CDKL3
YWHAH-AS1 FGF12 ZBTB12 C1orf74 DUSP8 ZDHHC12 CASP14 HILPDA RPAP2 SPEM2 ST6GALNAC5 SOSTDC1 EFCAB13 ATR CYP3A43 ARL15 PIK3R4 H4C6 FAM120B LIG4 ELAVL4 IQCH LOC100507351 CD83 RPS6KA5
IMMP2L WDR91 FAM13C MICAL2 CENPU MIR646HG NUDT10 CCDC191 SPATA17 ACYP2 RAMP3 LOC100271832 STIM2 NPAS4 TTF1 PTPRB TTC9C RDM1 PTCH1 TMPRSS11D KDM4D PDE3A ENKUR NR5A2 BPIFB6
MMP10 PLA2G6 SLFNL1 CD80 ZDHHC20 LYZL6 MTRF1 MBD4 PIGS MOS WSCD2 PCDHB15 MYL3 ARHGEF7 SLC7A9 TBL1XR1 MED27 ASTE1 MKX PAM LOC284561 OR5J2 TAF1A IVD RAP1GDS1
LOC100506476 ASB5 NCAM2 LOC100506071 TPP2 EIF1AD PABPC1L2B CPPED1 TJP2 NOTCH3 TMEM182 IQCK STOX2 USP13 GAB1 XGY2 SNAP91 HESX1 ETFBKMT KCNK16 TMEM138 CXCL6 LOC285847 TPT1-AS1 DDX31
HMGCR SEC22A AGTPBP1 MIEF2 FRMD8 ZNF510 HECA BBS9 TNFRSF8 CACNB2 MFAP4 VIRMA SERPINI2 ZNF423 KPNA1 ZNF684 KRT12 ELP1 EPHB1 KATNIP WDPCP ARHGEF18 POLA2 SLC7A4 KRT5
LOC100506124 PPP4C GPR180 RPAP3 NDUFS5 FAM201A HCN4 RBM26-AS1 CFAP276 STARD5 CERT1 NDUFA11 ORMDL2 LOC100507006 MED18 TNFSF18 SCUBE2 SNX16 RBM18 ZRANB2 TTLL7 MAD2L1BP ATF3 LRRIQ3 YEATS2
NAGK TUBGCP3 CHST5 CLVS2 BLTP2 SPICE1 IRF2BP2 ARMC12 DRICH1 RPF2 MKRN1 NPBWR2 MMP21 DNAJC25 WHR1 LINC00427 DIMT1 CDC5L ERLIN2 INTS10 SENP8 TBC1D1 MRPL47 CFAP44 MEOX2
SPATA31F1 KLHL4 TNFSF13B DBT MICB TRPC2 TRAV36DV7 ADAD2 LGALS14 MTERF3 CWC27 CARS2 ETNK1 PLEKHG2 CCDC18 EIF2B5 KLRG1 ZBTB49 TRIP4 SPATA13 GDF10 KCNS2 LOC100507537 MAGEB4 BCORP1
RTCA LRRC66 LINC00615 ELAVL2 LDLRAD4 ZW10 LOC285819 TBC1D7 LMX1A NLRP14 SMYD1 MAP3K13 CTR9 EPCIP-AS1 ATP12A KLHL18 UTP6 LOC339874 WFDC10B FLCN COX7C SMARCA5 SIDT1 TBC1D32 TMEM225
ARMC3 GIPC2 RWDD3 TFF3 TNPO3 MUCL1 SLC9A2 HCG4 EIF4G1 CD28 C2CD4A EDIL3 NUFIP1 CRYM TSLIG1 LEPR SOX4 TEC LINC00317 KIN CCP110 CCL8 ABCC5 POU4F2 EPB41L2
PANX1 POMK CCS PRSS8 ZDHHC23 NLRP8 RBX1 SALL2 LOC728730 MLANA CCDC39 TMEM218 LOC100506858 POLR1HASP ZFP2 PPDPFL RASSF4 TBC1D22A MED12L MITD1 MFAP1 UTP3 XPO4 ABTB3 OTUD4
SPATA31D1 PAN3-AS1 HELB SEMA5B CALCOCO1 IFT70A KNOP1 DHX36 SLCO6A1 TSHZ3 DISP1 TMEM126B LRRC57 LYG1 ASB17 MEI1 RAD9B IL12RB1 CDC16 VPS39 TPSG1 RABL3 FLJ38379 TMPRSS12 SLC10A2
MEIG1 TRMT10A MTRES1 TTTY12 CYP7A1 TGDS LOC100507201 ERBB4 PCA3 LOC100506286 OVOL3 LGI1 RAP2A SPSB4 BCAR4 DGLUCY TRIQK SNN SLC38A9 SOX5 RPGRIP1 POLR2J4 EPS8L3 DSCR10 TUT7
C22orf42 ASB15 LGI3 LOC283856 ALKBH8 USP47 ELMOD2 SLCO5A1 KRTAP11-1 BCL10 CCDC38 TAF11 MTRFR SOST CLEC4E EIF4A2 WEE1 NAT8 CCDC59 BUD13 NMUR1 ZNF713 TREM1 NEK11 MANEA
RFX2 SLC25A36 YTHDF2 RNF133 TEX10 SRR BRINP3 MTMR7 SPMIP2 HABP2 ZFAND5 PGLYRP3 LIMK2 SPRR1A NEDD4L STK11 HCG26 ITGB1BP2 R3HDML CD247 USF3 ZFP69B SMIM13 GRIP2 CDC40
SAG NLRP2 RSRC2 CARINH LUZP2 C16orf54 RAB9BP1 RARS2 MIX23 ZNF317 METTL4 LOC145837 STRIP2 SURF6 SF3B2 ING1 MOB3B SEPTIN7P2 PRIMA1 PDZK1IP1 MYOT MTSS1 PROX1 GOPC SULT1C4
DPM2 SLC25A25 ADPRS ZBTB3 ARHGAP36 CCT8 PTCD2 MSR1 ZBED5 CDH18 DRC9 ANK3 ZNF835 PRKN PIBF1 LNP1 AP3D1 KRT75 FAM228A DPH7 TMEM119 PGBD4 TMEM67 HNF1B TMEM53
IDI2-AS1 FOLR1 RABEP2 RLF ZKSCAN4 CMSS1 OSTF1 ZNF827 CD1C CLDN18 HMGCL MFAP3L ADGRG2 PSMD9 IDO1 STOML3 HSPBAP1 TOP3A CPA5 ST6GALNAC3 ARPC5L MEF2A CCDC90B TMEM130 PPCDC
RBM4 DDX47 FBXO42 MAP3K7 PLRG1 FBXL4 SP2 RNF144B RPL13P5 S1PR5 STPG4 SDHAF2 TIMM13 TESK2 SETMAR HOXD11 OPN1SW GVINP1 C22orf23 CMAS LINC01565 SEMG1 NAXD SIRAL1 ZNF14
IRX4 ZNF417 PRELID3A PFKFB2 CHRNA2 SPATA6 NPFFR1 GPR85 METTL6 ZNHIT2 PRPSAP2 PLD5 IL13RA2 SERPINA3 PPIH DCUN1D5 EHBP1 RUNDC3A GSDMB TRIM39 ADAMTS20 HEMK1 NDUFB5 GSTA4 ASTN2
RIT2
